GO term: 5'-3' DNA helicase activity
Species: Nakaseomyces glabratus CBS 138
Database: Gene Ontology annotations
Description: Unwinding a DNA helix in the 5' to 3' direction, driven by ATP hydrolysis.
Identifier: GO:0043139
Synonyms: 5' to 3' DNA helicase activity; ATP-dependent 5' to 3' DNA helicase activity; ATP-dependent 5'-3' DNA helicase activity
Parent terms: is a DNA helicase activity
Aspect: molecular function
Evidence codes: IEA electronic annotation

Genes annotated directly (1):
- CAGL0L11198g: enables, IEA
